# SOX7 (SRY-box transcription factor 7)

Organism: Homo sapiens
Source: ChEA3 tissue library, liver
Content: genes co-expressed with the factor in samples of this tissue

Co-expressed genes (300):
MMRN2, FLT1, CDH5, CALCRL, VWF, ACVRL1, BCL6B, ADGRL4, EGFL7, PECAM1, TIE1, SPOCK1, ECSCR, RHOJ, RASIP1, SERPINE1, CD93, LAMA4, CLEC14A, POFUT4, ITGA5, MYCT1, HSPG2, MCAM, BMX,
MMRN1, APLN, AKAP12, TEK, WSCD1, PCDH10, ANGPTL4, PNMA2, TINAGL1, HSPD1P16, BMP6, ROBO4, HOXA9, TIPE3, FGD5, HOXD8, LIX1L, ADAMTS18, EMCN, RGS5, S1PR1, PROCR, SHROOM4, VWFP1, SLC32A1,
AFAP1L1, HES2, RP11-460B17.1, DNAH8, CRIP2, SASH1, SPACDR, SHE, ARAP3, CNTNAP3B, PFKP, HOXA11, SWAP70, PLOD2, CRIM1, CTD-2375G15.1, EPAS1, ERG, CNTNAP3, ADAMTS4, LOX, RAX, LHX6, PTX3, RP11-298A10.2,
OR2BH1P, FAM43A, ADM, AKT3, SNAPC1, CD9, R3HDM2P1, HOXA10, KANK3, EPHA8, CD59, HHIP, SELE, HTR1B, LBX1, PLXNA2, COL13A1, HAS1, PREX2, NKX6-1, CCK, CH17-296N19.1, DCHS1, GALNT15, CRYBG3,
FAM124A, MEDAG, HILPDA, ZNF355P, GPR4, ESM1, CEMIP, EFEMP1, PTPRB, BCAP29, LEP, ANGPT2, CYP26C1, IGKV1OR-2, ENO2, INHBA, NPDC1, KCNAB1, NYAP1, ARHGEF15, ANKRD37, GLCE, FAM107A, BMAL2, GLTP,
LDHA, IER3, CAV1, TUBB6, TMEM255B, DPYSL4, PLEKHG5, PI15, BBS2, CTD-2194F4.2, SNRK, NOTCH4, CSF3, DUSP6, EDN1, KSR2, RP11-208P4.1, IL33, ADAM12, HECW2, CFAP96, REG4, CA12, BHLHE40, CXCL8,
RP11-187C18.3, VEGFC, KIAA1549L, HSPA12B, GINM1, NRIP3, RCN3, EHD4, BHLHE23, DHH, RPS12P26, SMAD9, RPS20P31, THBS1, TNFAIP6, SRGN, AC004057.1, CLDN2, KLF7, CCDC81, NOSTRIN, RPSAP52, GPR173, EXOC6, TLR4,
EPB41L3, FHL2, GFPT2, FAM124B, RP11-314N13.10, TXNDC5, CD82, DENND3, RP11-356M20.1, METRNL, CCN4, CAMLG, MMP3, ARHGEF28, P4HA3, AC069542.1, RP11-111F5.2, NEUROG2, IGKV1OR-3, MSMB, SAMD8, DDIT4, HRH1, ARHGAP24, SULF1,
C1orf21, NACA4P, RNF135, CHSY1, RHCG, HTRA3, PABPC3, TRAF3IP2, ARHGAP31, RP11-460N11.2, KLK1, GOT2P2, CHST15, BP-21201H5.1, RP11-706O15.8, SLFN11, EBF2, PRRX1, HOXD3, APOLD1, RPL32P29, AC073264.10, SOX17, SPINK4, SLC25A32,
CCDC190, DGKH, CCDC140, RP11-295P22.2, S100A16, ADCY4, MT3, RPS6P20, AL928654.7, MECOM, DLL4, RP11-270M14.1, MLKL, SEMA3F, SCARF1, AC255361.1, UNCX, NACA3P, ABCA3, ENG, RPL24P2, CXCL3, TSPO, DDX55P1, PRDX3,
PLA2G2C, NOX4, STK38L, ADAMTS7, PRUNE1P1, KRT8P41, ITGA10, CTD-2073O6.1, HMGN2P17, PSAPL1, SPOCD1, MMP1, TRIM7, PDGFB, KRT8P36, GAPDHP59, RAPGEF3, DIXDC1, RP11-408P14.1, DRAXIN, RP11-106M7.4, GAPDHP67, ITGB4, FMNL3, INSL5,
AVPI1, ACAN, GALNT1, RP11-722G7.1, CMB9-22P13.1, RP11-331H2.4, PAX3, IGFBP5, SH3BP5, NMT2, ICAM2, ZG16B, PHKG1, HYAL2, HSPB2, ADGRG6, RP11-331F4.4, LIMS4, CYSTM1, SERPINB9, SEC14L1, CARD6, PLAT, GAPDHP65, RPL29P7
